protein localization to cytoplasmic stress granule (GO:1903608)
Homo sapiens, miEAA, GO Annotations indirect mature

microRNAs (196):
hsa-let-7a-5p, hsa-let-7b-5p, hsa-let-7c-3p, hsa-let-7c-5p, hsa-let-7e-5p, hsa-miR-106a-3p, hsa-miR-106b-3p, hsa-miR-106b-5p, hsa-miR-1185-5p, hsa-miR-1208, hsa-miR-122-5p, hsa-miR-1224-5p, hsa-miR-1227-3p, hsa-miR-1229-3p, hsa-miR-124-3p, hsa-miR-1247-3p, hsa-miR-1257, hsa-miR-1260a, hsa-miR-1277-5p, hsa-miR-129-5p, hsa-miR-1292-5p, hsa-miR-1296-5p, hsa-miR-1297, hsa-miR-1304-3p, hsa-miR-1304-5p,
hsa-miR-1307-3p, hsa-miR-130b-5p, hsa-miR-1323, hsa-miR-137-3p, hsa-miR-143-5p, hsa-miR-1468-3p, hsa-miR-146a-3p, hsa-miR-149-5p, hsa-miR-1537-3p, hsa-miR-15a-5p, hsa-miR-15b-5p, hsa-miR-16-5p, hsa-miR-181a-5p, hsa-miR-181b-5p, hsa-miR-181c-5p, hsa-miR-181d-5p, hsa-miR-190a-3p, hsa-miR-192-5p, hsa-miR-195-5p, hsa-miR-1976, hsa-miR-199a-5p, hsa-miR-199b-5p, hsa-miR-19a-3p, hsa-miR-19a-5p, hsa-miR-19b-3p,
hsa-miR-202-5p, hsa-miR-20a-5p, hsa-miR-21-5p, hsa-miR-215-5p, hsa-miR-216a-5p, hsa-miR-216b-3p, hsa-miR-221-3p, hsa-miR-24-3p, hsa-miR-25-3p, hsa-miR-26a-5p, hsa-miR-26b-5p, hsa-miR-301a-5p, hsa-miR-301b-5p, hsa-miR-30c-5p, hsa-miR-3115, hsa-miR-3133, hsa-miR-3163, hsa-miR-3191-5p, hsa-miR-32-5p, hsa-miR-320a-3p, hsa-miR-331-3p, hsa-miR-335-3p, hsa-miR-337-3p, hsa-miR-33a-5p, hsa-miR-342-3p,
hsa-miR-342-5p, hsa-miR-34a-5p, hsa-miR-34b-3p, hsa-miR-3529-5p, hsa-miR-3605-5p, hsa-miR-3617-5p, hsa-miR-363-3p, hsa-miR-3650, hsa-miR-367-3p, hsa-miR-3679-5p, hsa-miR-377-3p, hsa-miR-379-5p, hsa-miR-382-5p, hsa-miR-3915, hsa-miR-3921, hsa-miR-410-3p, hsa-miR-421, hsa-miR-423-5p, hsa-miR-424-5p, hsa-miR-4262, hsa-miR-4272, hsa-miR-4279, hsa-miR-4282, hsa-miR-4284, hsa-miR-4304,
hsa-miR-4325, hsa-miR-433-5p, hsa-miR-4427, hsa-miR-4440, hsa-miR-4451, hsa-miR-4465, hsa-miR-4496, hsa-miR-4512, hsa-miR-4524a-5p, hsa-miR-4524b-5p, hsa-miR-455-5p, hsa-miR-4650-3p, hsa-miR-4653-5p, hsa-miR-4659a-3p, hsa-miR-4659b-3p, hsa-miR-4680-3p, hsa-miR-4689, hsa-miR-4722-3p, hsa-miR-4744, hsa-miR-4797-5p, hsa-miR-484, hsa-miR-497-5p, hsa-miR-4999-3p, hsa-miR-5007-3p, hsa-miR-5011-5p,
hsa-miR-503-5p, hsa-miR-505-3p, hsa-miR-505-5p, hsa-miR-5187-3p, hsa-miR-520d-5p, hsa-miR-524-5p, hsa-miR-543, hsa-miR-545-3p, hsa-miR-548a-3p, hsa-miR-548ar-3p, hsa-miR-548at-5p, hsa-miR-548az-3p, hsa-miR-548c-3p, hsa-miR-548e-3p, hsa-miR-548f-3p, hsa-miR-548l, hsa-miR-548n, hsa-miR-548o-3p, hsa-miR-548p, hsa-miR-5571-5p, hsa-miR-5582-3p, hsa-miR-5585-5p, hsa-miR-5586-3p, hsa-miR-562, hsa-miR-5680,
hsa-miR-596, hsa-miR-605-5p, hsa-miR-615-3p, hsa-miR-624-3p, hsa-miR-627-3p, hsa-miR-629-3p, hsa-miR-641, hsa-miR-646, hsa-miR-6499-3p, hsa-miR-6504-3p, hsa-miR-6508-5p, hsa-miR-651-5p, hsa-miR-6513-3p, hsa-miR-653-3p, hsa-miR-6727-3p, hsa-miR-6744-5p, hsa-miR-6747-3p, hsa-miR-6760-3p, hsa-miR-6776-3p, hsa-miR-6778-3p, hsa-miR-6791-3p, hsa-miR-6829-3p, hsa-miR-6831-3p, hsa-miR-6832-5p, hsa-miR-6838-5p,
hsa-miR-6858-5p, hsa-miR-6875-3p, hsa-miR-6890-3p, hsa-miR-7-5p, hsa-miR-7159-5p, hsa-miR-744-5p, hsa-miR-7703, hsa-miR-7844-5p, hsa-miR-8055, hsa-miR-8057, hsa-miR-8062, hsa-miR-8066, hsa-miR-8067, hsa-miR-8069, hsa-miR-92a-3p, hsa-miR-92b-3p, hsa-miR-93-3p, hsa-miR-935, hsa-miR-95-5p, hsa-miR-98-5p, hsa-miR-99a-5p
